TOR2A (Homo sapiens): relations recorded in curated interaction databases

TOR2A interacts with ALPI (BioGRID) [PMID 33961781]; BIRC6 (BioGRID) [PMID 33961781]; CLEC16A (BioGRID) [PMID 36538041]; CNPY3 (BioGRID) [PMID 36966971]; CTBP1 (IntAct/BioGRID) [PMID 26186194, 28514442, 33961781]; CUL3 (BioGRID) [PMID 35563538]; ENOPH1 (BioGRID) [PMID 33961781]; GPR50 (BioGRID) [PMID 33961781]; HNF4A (BIND) [PMID 14988562]; HPN (BioGRID) [PMID 33961781]; HSPA5 (BioGRID) [PMID 33961781]; LCN2 (BioGRID) [PMID 33961781]; LLCFC1 (BioGRID) [PMID 33961781]; PTBP1 (BioGRID) [PMID 34508303]; ST14 (BioGRID) [PMID 33961781]; TOR1A (BioGRID) [PMID 26186194, 33961781]; TOR1AIP1 (IntAct/DIP) [PMID 20457914]; TTC19 (BioGRID) [PMID 33961781]; ZNF707 (IntAct/BioGRID) [PMID 26186194, 28514442, 33961781]; ZNF708 (BioGRID) [PMID 33961781].